potassium channel regulator activity
Sus scrofa, Gene Ontology annotations

Binds to and modulates the activity of a potassium channel.

Identifier: GO:0015459
Synonyms: potassium channel gating activity
Parent terms: is a ion channel regulator activity
Child terms with annotated genes: potassium channel inhibitor activity (7); potassium channel activator activity (7)
Aspect: molecular function
Evidence codes: IBA biological aspect of ancestor; IEA electronic annotation; ISS sequence or structural similarity

Genes annotated directly (4):
- SUMO1 (small ubiquitin like modifier 1): enables, ISS
- KCNE1 (potassium voltage-gated channel subfamily E regulatory subunit 1): enables, IBA; IEA; ISS
- LRRC26 (leucine rich repeat containing 26): enables, IEA
- ADRB2 (adrenoceptor beta 2): enables, IEA

Genes annotated directly: enables, IBA (13):
- DPP10 (dipeptidyl peptidase like 10)
- DPP6 (dipeptidyl peptidase like 6)
- KCNAB3 (potassium voltage-gated channel subfamily A regulatory beta subunit 3)
- KCNB1 (potassium voltage-gated channel subfamily B member 1)
- KCNB2 (potassium voltage-gated channel subfamily B member 2)
- KCNE4 (potassium voltage-gated channel subfamily E regulatory subunit 4)
- KCNF1 (potassium voltage-gated channel modifier subfamily F member 1)
- KCNG2 (potassium voltage-gated channel modifier subfamily G member 2)
- KCNIP1 (potassium voltage-gated channel interacting protein 1)
- KCNV1 (potassium voltage-gated channel modifier subfamily V member 1)
- KCNV2 (potassium voltage-gated channel modifier subfamily V member 2)
- SGK1 (serum/glucocorticoid regulated kinase 1)
- SGK3 (serum/glucocorticoid regulated kinase family member 3)

Genes annotated directly: enables, IBA; IEA (15):
- AKAP9 (A-kinase anchoring protein 9)
- AMIGO1 (adhesion molecule with Ig like domain 1)
- KCNAB1 (potassium voltage-gated channel subfamily A regulatory beta subunit 1)
- KCNE2 (potassium voltage-gated channel subfamily E regulatory subunit 2)
- KCNE5 (potassium voltage-gated channel subfamily E regulatory subunit 5)
- KCNG1 (potassium voltage-gated channel modifier subfamily G member 1)
- KCNG3 (potassium voltage-gated channel modifier subfamily G member 3)
- KCNG4 (potassium voltage-gated channel modifier subfamily G member 4)
- KCNIP3 (potassium voltage-gated channel interacting protein 3)
- KCNMB1 (potassium calcium-activated channel subfamily M regulatory beta subunit 1)
- KCNMB2 (potassium calcium-activated channel subfamily M regulatory beta subunit 2)
- KCNMB3 (potassium calcium-activated channel subfamily M regulatory beta subunit 3)
- KCNMB4 (potassium calcium-activated channel subfamily M regulatory beta subunit 4)
- KCNS1 (potassium voltage-gated channel modifier subfamily S member 1)
- KCNS2 (potassium voltage-gated channel modifier subfamily S member 2)

Further genes annotated to more specific terms (12):
ENSA, LRRC3, LRRC38, LRRC3C, LRRC52, LRRC55, NEDD4, NEDD4L, WNK1, WNK2, WNK3, WNK4
